Organism: Homo sapiens
Source: Probes & Drugs

Targets (8):
- ATM (ATM serine/threonine kinase): biochemical pActivity 6.0
- CACNA1G (calcium voltage-gated channel subunit alpha1 G): cellular pActivity 6.0
- CACNA1H (calcium voltage-gated channel subunit alpha1 H): cellular pActivity 6.0
- ESR1 (estrogen receptor 1): cellular pActivity 6.4
- MAPK1 (mitogen-activated protein kinase 1): biochemical pActivity 4.45
- MAPT (microtubule associated protein tau): biochemical pActivity 4.95
- NPSR1 (neuropeptide S receptor 1): biochemical pActivity 4.9
- SKA: biochemical pActivity 5.22

Compound: (2R/S)-6-PNG
